Organism: Danio rerio
Source: Alliance of Genome Resources disease annotations
Evidence codes: IEA electronic annotation

Associated genes (1):
- ube2t (ubiquitin-conjugating enzyme E2T (putative)): implicated via orthology, IEA based on UBE2T (Hsa)

Disease: Fanconi anemia complementation group T
A Fanconi anemia that has material basis in compound heterozygous mutation in the UBE2T gene on chromosome 1q32.
Identifier: DOID:0111081
Synonyms: Fanconi anemia of complementation group T; FANCT
Parent terms: is a autosomal recessive disease; is a Fanconi anemia
